Organism: Homo sapiens
Source: ChEA3 tissue library, lymphatic
Content: genes co-expressed with the factor in samples of this tissue

Co-expressed genes (300):
CADM4 TUBB4A AC008074.1 RXFP1 IFT54 CCDC120 GIT1 C10orf95 CNOT3 PPP1R13B PTPRO NFKB1 MOK BCL2L12 CAPNS1 GH1 ATN1 NUBP1 CEP131 AC092933.4 RAB7B CBX1 CYP2B7P RPS17P5 UPF3AP3
CTD-2623N2.3 RP11-46H11.2 RP11-792A8.3 TNFRSF6B RP11-478C6.4 RAB5B EBF4 SCAF4 RUBCN RP11-77K12.7 BEND5 CHST10 SNN GJB2 AL132640.1 RP11-314N13.10 AC011742.3 AC010522.1 AC107081.1 CLEC9A UBE2Q1 TLK1 PEDS1 CDH10 CD207
SF3B2 RP1-223H12.5 RP3-437C15.1 AMBN GID4 POU5F1P6 RP11-253I19.4 FAM197Y6 PDCD6IPP1 NRXN2 LXN RP11-300D11.3 AL590762.11 CYCSP32 ZNF335 AC062016.2 MTCO2P2 MAMLD1 PTH2R CTB-20D2.1 ZNF385A RP11-142L1.3 RP11-491H9.4 MTNR1B RP4-673D20.5
RP11-883G10.1 CTB-10G5.1 RP11-109M19.4 AP000662.9 RPS4XP14 AANAT NONOP2 COPS2 MIPEPP1 MYL12BP2 TRAJ30 KLF3P1 RPL26P35 IFNA5 SDHDP2 RP11-544M22.3 COX7CP1 AC016894.1 NDUFA8P1 ARFGEF2 LTV1P1 PIWIL2 TBX4 RP11-417N10.5 TRAJ17
C11orf87 SPOCK1 IGKV1D-16 CYCSP55 RP11-807E13.2 RBBP8P1 OR52U1P RP11-345J4.3 FAM228A ZNF519P4 RP11-182I10.1 CLN6 RP5-1073F15.1 ABCB11 UTP25 PRMT8 KRT8P34 RP3-342P20.2 HEXIM2 AC079248.1 RP3-453I5.2 RP11-378G13.2 HMGN1P3 AC006195.2 MTND4P23
PXT1 HMGN1P36 PPM1D CHAMP1 TRAJ4 AKR1B10P2 MKI67P1 TCF7L1 MTND3P1 AL355480.2 HNRNPUL2-BSCL2 DUOXA2 YBX3 CIZ1 CTD-2262B20.1 AL022397.1 UBE2CP2 EIF2S2P5 BCLAF1P2 AC013267.1 BNIP3P27 AC073657.1 RP11-212D19.5 TUBB4BP2 PSMD10P1
RP11-717K11.2 RP11-29H23.5 FUBP3 CYP2W1 SCG5 RPL12P18 RP11-420K14.3 HSF5 ART1 AL353662.1 RP11-708L7.9 EBAG9P1 GS1-124K5.10 HMGN5 AP001258.5 CTBP2P4 RP11-428L21.2 IGHVII-20-3 ACRBP GABRB2 IGKV1D-27 TRAK2 ADCY2 RP11-1109M24.14 MYL7
TCOF1 FAM221B CTD-3116E22.6 FTH1P8 RP4-631H13.6 RPL35P2 RPL34P6 CDK8 EFHB CTC-512J12.7 OR7E128P SMARCC1 TRIM4 RP11-829H16.5 TRAJ8 RPL23AP35 GDF11 NECAP1 TXLNB SHISAL1 ATP6V0C VILL RP11-573M3.3 CRYGS CHRNB3
FAM193A FZD10 CH17-60O17.11 IGHVII-44-2D LIX1L VAC14 KDM1B RP11-684B2.3 CCDC92 FOXF1 RP11-545M17.2 MED26 GNAS PTPN23 DCAKD GLIS3 MTATP8P2 TMEM255A CTA-276O3.4 AC008522.1 PRXL2B ZNF777 GRIP1 CTD-2349B8.1 VRTN
VWA3B OR8S1 RPS20P15 GDPD4 RPS3P2 XRCC1 CIRSR SNRPGP4 BRD7 SAFB IPO5 RP11-692M12.5 SUN3 FITM1 RP11-383F6.1 MEF2D FAM197Y2 CORO2B IQCK MTND4P9 RP11-588L15.1 IGKV3D-20 CCDC62 AGPAT3 SLC60A1
BMP5 RP11-54D18.4 LMO1 AMT RP11-109N23.5 RBMY2FP UTP15 AL645728.1 PRCC CNOT6 FTLP10 NKAIN1 MSANTD3-TMEFF1 ILDR1 RP13-130D24.1 GAPDHP62 CTC-308K20.4 PRKN AC007347.1 TPM4P1 ZIK1P1 ARHGAP19-SLIT1 ZBTB21 STX8P1 SIRAL1
SAXO4 DCT TRIM32 SLC22A9 BTRC RP11-718B12.5 SERPINB7 CNKSR1 RP3-391O22.3 ZIM3 ATAT1 RPS24P8 CNGB1 RP11-267N12.2 CNTN6 CT55 RP11-322D14.1 REV1 RPS16 RP5-837O21.2 RP11-96O20.4 RP11-15P13.1 KLHL13 BRPF1 RP11-438J1.1

Transcription factor: ZNF362 (zinc finger protein 362)
